Regulator: KAT2B (lysine acetyltransferase 2B)
Species: Homo sapiens
Database: RegNetwork

Targets (66):
- ETV1 (ETS variant transcription factor 1)
- HMGN2 (high mobility group nucleosomal binding domain 2)
- SMAD4 (SMAD family member 4)
- MDM2 (MDM2 proto-oncogene)
- SIRT2 (sirtuin 2)
- RBPJL (recombination signal binding protein for immunoglobulin kappa J region like)
- TACC2 (transforming acidic coiled-coil containing protein 2)
- TAL1 (TAL bHLH transcription factor 1, erythroid differentiation factor)
- CDKN1A (cyclin dependent kinase inhibitor 1A)
- IRF2 (interferon regulatory factor 2)
- HNF1A (HNF1 homeobox A)
- CREBBP (CREB binding lysine acetyltransferase)
- CDK2 (cyclin dependent kinase 2)
- KLF13 (KLF transcription factor 13)
- NFE4 (nuclear factor, erythroid 4)
- SMAD1 (SMAD family member 1)
- TCF3 (transcription factor 3)
- EP300 (EP300 lysine acetyltransferase)
- H3-3A (H3.3 histone A)
- AR (androgen receptor)
- NCOA3 (nuclear receptor coactivator 3)
- CIITA (class II major histocompatibility complex transactivator)
- IRF1 (interferon regulatory factor 1)
- NCOA4 (nuclear receptor coactivator 4)
- HIPK2 (homeodomain interacting protein kinase 2)
- NOTCH1 (notch receptor 1)
- NOTCH3 (notch receptor 3)
- DACH2 (dachshund family transcription factor 2)
- ACTN2 (actinin alpha 2)
- YY1 (YY1 transcription factor)
- ING1 (inhibitor of growth family member 1)
- GATAD2A (GATA zinc finger domain containing 2A)
- MYOD1 (myogenic differentiation 1)
- NR4A1 (nuclear receptor subfamily 4 group A member 1)
- RBPJ (recombination signal binding protein for immunoglobulin kappa J region)
- MECOM (MDS1 and EVI1 complex locus)
- ZEB1 (zinc finger E-box binding homeobox 1)
- NPAS2 (neuronal PAS domain protein 2)
- NCOA1 (nuclear receptor coactivator 1)
- CLOCK (clock circadian regulator)
- SMAD2 (SMAD family member 2)
- TP73 (tumor protein p73)
- TP53 (tumor protein p53)
- CDKN1B (cyclin dependent kinase inhibitor 1B)
- SRCAP (Snf2 related CREBBP activator protein)
- TWIST1 (twist family bHLH transcription factor 1)
- CYP1B1 (cytochrome P450 family 1 subfamily B member 1)
- RELA (RELA proto-oncogene, NF-kB subunit)
- GATAD2B (GATA zinc finger domain containing 2B)
- JDP2 (Jun dimerization protein 2)
- IRF7 (interferon regulatory factor 7)
- KAT2B (lysine acetyltransferase 2B)
- RB1 (RB transcriptional corepressor 1)
- SATB1 (SATB homeobox 1)
- ONECUT1 (one cut homeobox 1)
- CDC25B (cell division cycle 25B)
- CCND1 (cyclin D1)
- CUX1 (cut like homeobox 1)
- NRIP1 (nuclear receptor interacting protein 1)
- ACTN1 (actinin alpha 1)
- SMAD3 (SMAD family member 3)
- CTBP1 (C-terminal binding protein 1)
- BRCA2 (BRCA2 DNA repair associated)
- LIN28A (lin-28 RNA binding posttranscriptional regulator A)
- TTF1 (transcription termination factor 1)
- RARA (retinoic acid receptor alpha)
